Gene set: sox21
Organism: Homo sapiens
Source: Harmonizome dataset GeneRIF Biological Term Annotations
Set type: biological term
Association: gene-biological term associations from literature-supported statements describing functions of genes
Measurement: association by literature curation
SRY (sex determining region Y)-box 21. SRY-related HMG-box (SOX) genes encode a family of DNA-binding proteins containing a 79-amino acid HMG (high mobility group) domain that shares at least 50% sequence identity with the DNA-binding HMG box of the SRY protein (MIM 480000). SOX proteins are divided into 6 subgroups based on sequence similarity within and outside of the HMG domain. For additional background information on SOX genes, see SOX1 (MIM 602148).[supplied by OMIM, Apr 2004] (NCBI Entrez Gene Database, 11166)

Genes (2):
- SOX2 (SRY-box transcription factor 2)
- SOX21 (SRY-box transcription factor 21)
